FOXO1 (forkhead box O1)
Homo sapiens, DoRothEA

Confidence scale: A (highest, curated) to E (lowest, predicted from motifs or co-expression)

Confidence A, negative mode of regulation (9):
CCNB1, CCNB2, CCND1, CCND2, CNR1, DUSP4, MCM5, TIMP3, TXNIP

Confidence A, positive mode of regulation (34):
- CDKN1A (cyclin dependent kinase inhibitor 1A)
- TRIM63 (tripartite motif containing 63)
- PDK4 (pyruvate dehydrogenase kinase 4)
- CNOT8 (CCR4-NOT transcription complex subunit 8)
- KLF2 (KLF transcription factor 2)
- G6PC1 (glucose-6-phosphatase catalytic subunit 1)
- CDKN2B (cyclin dependent kinase inhibitor 2B)
- SELL (selectin L)
- DAAM1 (dishevelled associated activator of morphogenesis 1)
- RPS6KA3 (ribosomal protein S6 kinase A3)
- PRL (prolactin)
- PCK1 (phosphoenolpyruvate carboxykinase 1)
- CDKN2D (cyclin dependent kinase inhibitor 2D)
- BCL2L11 (BCL2 like 11)
- AGRP (agouti related neuropeptide)
- CCNG2 (cyclin G2)
- PCK2 (phosphoenolpyruvate carboxykinase 2, mitochondrial)
- SCP2 (sterol carrier protein 2)
- CAV1 (caveolin 1)
- PPARG (peroxisome proliferator activated receptor gamma)
- ANGPT2 (angiopoietin 2)
- EIF4EBP1 (eukaryotic translation initiation factor 4E binding protein 1)
- CDKN1C (cyclin dependent kinase inhibitor 1C)
- RAG1 (recombination activating 1)
- TNFSF10 (TNF superfamily member 10)
- IGFBP1 (insulin like growth factor binding protein 1)
- CDKN1B (cyclin dependent kinase inhibitor 1B)
- NOS3 (nitric oxide synthase 3)
- ABCB1 (ATP binding cassette subfamily B member 1)
- ALPI (alkaline phosphatase, intestinal)
- IL1B (interleukin 1 beta)
- DAPK1 (death associated protein kinase 1)
- TMEM47 (transmembrane protein 47)
- SELENOP (selenoprotein P)
